# del (deadlock)

Organism: Drosophila melanogaster
Source: TFLink, small- and large-scale evidence

Targets (16):
bin3 CG32521-RA CG6231 CG8249 Cp16 Cp19 Flad2 HmgZ l(2)gl Mnr myo SNF4Agamma Sox102F tun vir-1 Vm34Ca
